Disease: congenital myopathy 14
Species: Xenopus laevis
Database: Alliance of Genome Resources disease annotations
Description: A congenital myopathy that is characterized by onset of severe muscle weakness apparent at birth and sometimes in utero and that has material basis in homozygous mutation in the MYL1 gene on chromosome 2q32. Affected infants have difficulty breathing independently and usually require mechanical ventilation for variable lengths of time.
Identifier: DOID:0081346
Synonyms: CMYO14; CMYP14; Congenital Myopathy with Fast-Twitch (Type ii) Fiber Atrophy; congenital myopathy with reduced type 2 muscle fibers; MYL1-RELATED CONDITION; MYOFTA
Parent terms: is a autosomal recessive disease; is a congenital myopathy; is a atrophic muscular disease
Evidence codes: IEA electronic annotation

Associated genes (2):
- myl1.L (myosin light chain 1 L homeolog): implicated via orthology, IEA based on MYL1 (Hsa)
- myl1.S (myosin light chain 1 S homeolog): implicated via orthology, IEA based on MYL1 (Hsa)
